esophageal atresia
Mus musculus, Rat Genome Database disease ontology annotations

Congenital abnormality characterized by the lack of full development of the ESOPHAGUS that commonly occurs with TRACHEOESOPHAGEAL FISTULA. Symptoms include excessive SALIVATION; GAGGING; CYANOSIS; and DYSPNEA.

Identifier: DOID:10485
Synonyms: congenital atresia of esophagus; congenital imperforate esophagus; Esophageal Atresias; imperforate esophagus; oesophageal atresia
Parent terms: is a esophageal disease; is a Digestive System Abnormalities
Child terms with annotated genes: esophageal atresia/tracheoesophageal fistula (23); syndromic microphthalmia 3 (2)
Evidence codes: IEP expression pattern; ISO sequence orthology

Genes annotated directly (22):
- Lama1 (laminin, alpha 1): ISO from ClinVar PMID:25741868
- Tlr9 (toll-like receptor 9): ISO from ClinVar PMID:32641753
- Mycn (Mycn proto-oncogene, bHLH transcription factor): ISO from ClinVar PMID:15821734
- Cdh23 (cadherin related 23 (otocadherin)): ISO from ClinVar PMID:28492532
- Loxhd1 (lipoxygenase homology domains 1): ISO from ClinVar PMID:24033266
- Polr2b (polymerase (RNA) II (DNA directed) polypeptide B): ISO from ClinVar PMID:32641753
- Ogt (O-linked N-acetylglucosamine (GlcNAc) transferase (UDP-N-acetylglucosamine:polypeptide-N-acetylglucosaminyl transferase)): ISO from ClinVar PMID:25741868
- Klhl17 (kelch-like 17): ISO from ClinVar PMID:32641753
- Add1 (adducin 1): ISO from ClinVar PMID:32641753
- Itsn1 (intersectin 1 (SH3 domain protein 1A)): ISO from ClinVar PMID:32641753
- Eftud2 (elongation factor Tu GTP binding domain containing 2): ISO PMID:23188108; ISO from ClinVar PMID:25741868
- Pcdh1 (protocadherin 1): ISO from ClinVar PMID:32641753
- Hoxc4 (homeobox C4): IEP PMID:17211587
- Kif1a (kinesin family member 1A): ISO from ClinVar PMID:25741868
- Gstm1 (glutathione S-transferase, mu 1): ISO PMID:20740495
- Ep300 (E1A binding protein p300): ISO from ClinVar PMID:25741868
- Chd7 (chromodomain helicase DNA binding protein 7): ISO from ClinVar PMID:15300250
- Disp1 (dispatched RND transporter family member 1): ISO from ClinVar PMID:25741868
- Wbp11 (WW domain binding protein 11): ISO from ClinVar PMID:25741868
- Usp14 (ubiquitin specific peptidase 14): ISO from ClinVar PMID:25741868
- Fgfr2 (fibroblast growth factor receptor 2): ISO from ClinVar PMID:10067911
- Smad6 (SMAD family member 6): ISO from ClinVar PMID:28492532

Genes annotated directly: ISO from ClinVar (24):
Ambra1, Atp1a3, Atp6v0a1, C2cd4a, Cdc27, Cmip, Drosha, Dscam, Dst, Gabrg2, Igsf3, Insr, Itgb1, Nags, Notch1, Pde4d, Plk2, Rpgr, Sipa1, Stat5a, Tenm2, Tent5a, Tert, Wdr13

Further genes annotated to more specific terms (12):
- Six6 (sine oculis-related homeobox 6)
- Alx4 (aristaless-like homeobox 4)
- Ctnna3 (catenin alpha 3)
- Hnf1b (HNF1 homeobox B)
- Nog (noggin)
- Kmt2d (lysine (K)-specific methyltransferase 2D)
- Sox2 (SRY (sex determining region Y)-box 2)
- Tcf4 (transcription factor 4)
- Pax3 (paired box 3)
- Shh (sonic hedgehog signaling molecule)
- Gli2 (GLI-Kruppel family member GLI2)
- Sclt1 (sodium channel and clathrin linker 1)
